Phenotype: decreased corpora lutea number
Species: Rattus norvegicus
Database: Rat Genome Database, Mammalian Phenotype annotations
Description: fewer than normal numbers of yellow endocrine body formed in the ovary after follicle rupture in a given oestrous cycle
Identifier: MP:0002680
Synonyms: decreased number of corpora lutea; reduced corpora lutea number
Parent terms: is a abnormal corpus luteum morphology

Genes whose perturbation gives this phenotype (1):
- Csf1r (colony stimulating factor 1 receptor): PMID:30249809
